Organism: Homo sapiens
Source: Enrichr library BioPlex 2017
Set type: proteins that physically interact with the named protein or belong to its complex
Resource: http://bioplex.hms.harvard.edu/

Genes (24):
- AARSD1 (alanyl-tRNA synthetase domain containing 1)
- APOBEC3D (apolipoprotein B mRNA editing enzyme catalytic subunit 3D)
- C6orf141 (chromosome 6 open reading frame 141)
- CDC16 (cell division cycle 16)
- CSNK1A1 (casein kinase 1 alpha 1)
- CSNK1D (casein kinase 1 delta)
- CSNK1E (casein kinase 1 epsilon)
- DNAJB2 (DnaJ heat shock protein family (Hsp40) member B2)
- HSPB8 (heat shock protein family B (small) member 8)
- LGALS3BP (galectin 3 binding protein)
- MLF1 (myeloid leukemia factor 1)
- MRPL4 (mitochondrial ribosomal protein L4)
- MYCL (MYCL proto-oncogene, bHLH transcription factor)
- NCAPH2 (non-SMC condensin II complex subunit H2)
- NEFL (neurofilament light chain)
- NXF2 (nuclear RNA export factor 2)
- P4HA2 (prolyl 4-hydroxylase subunit alpha 2)
- PPM1E (protein phosphatase, Mg2+/Mn2+ dependent 1E)
- RBM4B (RNA binding motif protein 4B)
- SAXO5 (stabilizer of axonemal microtubules 5)
- SKP2 (S-phase kinase associated protein 2)
- TIAL1 (TIA1 cytotoxic granule associated RNA binding protein like 1)
- TSPYL1 (TSPY like 1)
- UNC45A (unc-45 myosin chaperone A)

Set: FAM83H
